Organism: Homo sapiens
Source: Harmonizome
Statements describing functions of genes distilled from biomedical publications

C2, CFB, CFH, CYP3A4, MAPT (ivs10)
POU1F1, TBX19 (ivs41ga)
ARR3, ARRB1, ARRB2, CREBBP, MYB, TP53 (bindinginduced)
KLF4, TP53, TP63 (tumorpredisposing)
ETV4, TP53 (differentiationproliferation)
CGB5, CSH1, PPARG (offsprings)
ALB, TNFRSF8 (lymphomatous)
HIF1A, PRMT5 (tumorfavorable)
CXCR4, TNF (deathapoptotic)
BCL2, MYC (lymphomaleukemiareview)
PARL, PGAM5 (lossinduced)
CCL19, CCR5 (pneumoniaetriggered)
FABP3, NPPB, TNNI3 (earlystageheart)
ADAM19, BAG6, NCR3 (cellsdendritic)
FGF2, MIR122, PTTG1, PTTG1IP, SLC5A5 (tumortransforming)
BACH2, BCR, HMOX1 (pathwayand)
PLAT, SERPINE1 (membraneretained)
AGFG1, SNCA (ofalphasynuclein)
EGFR, XRCC1 (cancerresults)
CD28, CD80 (responsesand)
LIG4, XRCC4 (ive4)
SIGLEC7, SIGLEC9 (cellsensitive)
CDKN1A, MAGEA2, MDM2, PML, TP53 (pmlnuclear)
FCGR3A, TNF (factoralphasecreting)
BCL2L1, PMAIP1 (lossinactivation)
ABCB1, PDGFD, VDR (d3dependent)
NLRX1, RNASE1, RNASE2 (responsesan)
IKBKB, NFKB1 (macrophageconditioned)
CD34, CRKL (motifbinding)
ACAT1, AGTR1 (proteincsrcpkcmapk)

Collection: GeneRIF Biological Term Annotations
